mir-3690
Homo sapiens, miEAA, miRBase Family precursor

microRNAs (2):
hsa-mir-3690-1, hsa-mir-3690-2
